Organism: Homo sapiens
Source: Enrichr library BioPlex 2017
Set type: proteins that physically interact with the named protein or belong to its complex
Resource: http://bioplex.hms.harvard.edu/

Genes (30):
UGDH, INTS2, TIMM29, GPN3, ABHD11, DPH1, FADD, C17orf75, AFG2B, MAP1S, TUBB2B, PDXDC1, TUBB2A, SIRAL1, TUBB3, CTU2, CASP8, TUBB4A, FAM91A1, ARF5, CDYL, RUFY1, UFSP2, METTL13, RHOBTB3,
CHD1L, SFXN5, NDUFAF1, GPD1L, PEX1

Set: FAS
